Organism: Homo sapiens
Source: Harmonizome dataset GWASdb SNP-Disease Associations
Set type: disease
Association: gene-disease associations by manual GWAS curation
Measurement: genetic association by data aggregation from genome-wide association and other genetic association studies

Genes (25):
- HLA-DQA1 (major histocompatibility complex, class II, DQ alpha 1)
- IFIH1 (interferon induced with helicase C domain 1)
- CLEC16A (C-type lectin domain containing 16A)
- TNFSF13 (TNF superfamily member 13)
- DGKZ (diacylglycerol kinase zeta)
- FAS (Fas cell surface death receptor)
- FOXP1 (forkhead box P1)
- DOT1L (DOT1 like histone lysine methyltransferase)
- CD86 (CD86 molecule)
- NRP1 (neuropilin 1)
- RFC3 (replication factor C subunit 3)
- MTCL1 (microtubule crosslinking factor 1)
- LOC440600
- ITGB2 (integrin subunit beta 2)
- ECT2L (epithelial cell transforming 2 like)
- IRF8 (interferon regulatory factor 8)
- DRD2 (dopamine receptor D2)
- ST6GALNAC3 (ST6 N-acetylgalactosaminide alpha-2,6-sialyltransferase 3)
- GDE1 (glycerophosphodiester phosphodiesterase 1)
- PTPDC1 (protein tyrosine phosphatase domain containing 1)
- RAC2 (Rac family small GTPase 2)
- AHI1 (Abelson helper integration site 1)
- PLCB1 (phospholipase C beta 1)
- CELF1 (CUGBP Elav-like family member 1)
- MAP6D1 (MAP6 domain containing 1)

Gene set: selective iga deficiency disease
A selective immunoglobulin deficiency disease that is the result of a deficiency of immunoglobulin A (IgA), an antibody that protects against infections of the mucous membranes lining the mouth, airways, and digestive tract. (Human Disease Ontology, DOID_11701)
Link: http://jjwanglab.org/gwasdb/gwasdb2/gwasdb2/go_trait/DOID:11701
